# Slc17a7

Organism: Rattus norvegicus
Source: miEAA, miRTarBase mature

microRNAs (2):
- rno-miR-327
- rno-miR-7a-5p
